GO term: isomerase activity
Species: Nakaseomyces glabratus CBS 138
Database: Gene Ontology annotations
Description: Catalysis of the geometric or structural changes within one molecule. Isomerase is the systematic name for any enzyme of EC class 5.
Identifier: GO:0016853
Parent terms: is a catalytic activity
Child terms with annotated genes: racemase and epimerase activity (2); cis-trans isomerase activity (3); intramolecular oxidoreductase activity (5); intramolecular transferase activity (12); intramolecular lyase activity (1); macromolecular conformation isomerase activity (33)
Aspect: molecular function
Evidence codes: IEA electronic annotation

Genes annotated directly (1):
- CAGL0K03289g: enables, IEA

Further genes annotated to more specific terms (56):
- CAGL0B03597g
- CAGL0C02563g
- CAGL0C02783g
- CAGL0D01210g
- CAGL0D02728g
- CAGL0D04312g
- CAGL0D05258g
- CAGL0F00253g
- CAGL0H00759g
- CAGL0H02409g
- CAGL0H02717g
- CAGL0H03685g
- CAGL0I02222g
- CAGL0I07029g
- CAGL0I07623g
- CAGL0J00693g
- CAGL0J01980g
- CAGL0J02244g
- CAGL0J03520g
- CAGL0J04928g
- CAGL0J06424g
- CAGL0J11660g
- CAGL0K01551g
- CAGL0K01705g
- CAGL0K02387g
- CAGL0K02431g
- CAGL0K03421g
- CAGL0K12232g
- CAGL0L00407g
- CAGL0L03454g
- CAGL0L05104g
- CAGL0L05478g
- CAGL0L08250g
- CAGL0L08844g
- CAGL0L08998g
- CAGL0L09735g
- CAGL0L11198g
- CAGL0L11924g
- CAGL0L12034g
- CAGL0L12188g
- CAGL0M00990g
- CAGL0M01408g
- CAGL0M02189g
- CAGL0M02981g
- CAGL0M04059g
- CAGL0M05423g
- CPR5 (peptidylprolyl isomerase family protein CPR5)
- CPR6 (peptidylprolyl isomerase CPR6)
- ERG7 (lanosterol synthase ERG7)
- GPM1 (phosphoglycerate mutase GPM1)
- KAR3 (Kar3p)
- PGI1 (glucose-6-phosphate isomerase)
- PGM1 (PGM1)
- TPI1 (triose-phosphate isomerase TPI1)
- TRP1 (phosphoribosylanthranilate isomerase TRP1)
- YKU70 (ATP-dependent DNA helicase YKU70)
